Organism: Mus musculus
Source: miEAA, GO Annotations indirect mature

microRNAs (102):
mmu-miR-466i-5p, mmu-miR-139-5p, mmu-miR-669m-5p, mmu-miR-742-3p, mmu-miR-148a-3p, mmu-miR-10b-5p, mmu-miR-1955-5p, mmu-miR-1960, mmu-miR-876-5p, mmu-miR-694, mmu-miR-3066-5p, mmu-miR-466c-5p, mmu-miR-204-5p, mmu-miR-1897-3p, mmu-miR-466o-5p, mmu-miR-665-3p, mmu-miR-26a-5p, mmu-miR-129-2-3p, mmu-miR-871-3p, mmu-miR-298-5p, mmu-miR-489-3p, mmu-miR-466k, mmu-miR-3090-3p, mmu-miR-466a-5p, mmu-miR-3082-5p,
mmu-miR-1187, mmu-miR-27b-3p, mmu-miR-466h-5p, mmu-miR-1195, mmu-miR-466d-5p, mmu-miR-1933-3p, mmu-miR-466j, mmu-miR-148b-3p, mmu-miR-717, mmu-miR-27a-3p, mmu-miR-709, mmu-miR-329-3p, mmu-miR-804, mmu-miR-466l-5p, mmu-miR-1199-5p, mmu-miR-3106-5p, mmu-miR-26b-5p, mmu-miR-759, mmu-miR-3086-5p, mmu-miR-3089-5p, mmu-miR-193a-3p, mmu-miR-152-3p, mmu-miR-124-3p, mmu-miR-1912-3p, mmu-miR-509-5p,
mmu-miR-509-3p, mmu-miR-470-5p, mmu-miR-362-3p, mmu-miR-432, mmu-miR-453, mmu-miR-434-3p, mmu-miR-339-5p, mmu-miR-193b-3p, mmu-miR-673-5p, mmu-miR-24-3p, mmu-miR-125a-3p, mmu-miR-878-3p, mmu-miR-3097-3p, mmu-miR-29a-3p, mmu-miR-10a-5p, mmu-miR-710, mmu-miR-1897-5p, mmu-miR-466p-5p, mmu-miR-129-5p, mmu-miR-5113, mmu-miR-877-5p, mmu-miR-425-5p, mmu-miR-3064-5p, mmu-miR-544-5p, mmu-miR-706,
mmu-miR-466m-5p, mmu-miR-5123, mmu-miR-5125, mmu-miR-546, mmu-miR-411-5p, mmu-miR-3470a, mmu-miR-129-1-3p, mmu-miR-211-5p, mmu-miR-1946a, mmu-miR-466g, mmu-miR-7b-5p, mmu-miR-128-3p, mmu-miR-150-5p, mmu-miR-125b-2-3p, mmu-miR-466b-5p, mmu-miR-29c-3p, mmu-miR-3110-5p, mmu-miR-29b-3p, mmu-miR-873a-5p, mmu-miR-466e-5p, mmu-miR-188-5p, mmu-miR-466n-5p, mmu-miR-3087-3p, mmu-miR-342-3p, mmu-miR-3085-3p,
mmu-miR-5135, mmu-miR-5127

microRNA set: mitochondrial large ribosomal subunit (GO:0005762)
